IQGAP2 (Homo sapiens): relations recorded in curated interaction databases

IQGAP2 interacts with ABTB2 (BioGRID) [PMID 33961781]; ACTB (BioGRID) [PMID 34079125]; ACTR2 (HPRD) [PMID 12515716]; AGRN (BioGRID) [PMID 29872149]; AKAP8L (BioGRID) [PMID 35831314]; ARF6 (BioGRID) [PMID 34079125, 35844135]; ASIC2 (BioGRID) [PMID 33961781]; BAP1 (BioGRID) [PMID 35446349]; BCL2L14 (IntAct/BioGRID) [PMID 30833792]; BECN1 (IntAct) [PMID 22028648]; BTF3 (BioGRID) [PMID 33644029]; C11orf52 (BioGRID) [PMID 34079125]; C8orf76 (BioGRID) [PMID 33961781]; C9orf78 (BioGRID) [PMID 35241646]; CALM1 (BioGRID/HPRD) [PMID 8756646, 27173435, 33961781]; CALM2 (IntAct/BioGRID/HPRD) [PMID 8756646, 27173435, 33961781]; CALM3 (BioGRID/HPRD) [PMID 8756646, 27173435, 33961781]; CALML3 (BioGRID) [PMID 33961781]; CAMKK2 (IntAct/BioGRID) [PMID 20562859]; CAV1 (BioGRID) [PMID 34079125]; CCNF (BioGRID) [PMID 36114006]; CCT8L2 (BioGRID) [PMID 33961781]; CD247 (IntAct) [PMID 24502978]; CD74 (IntAct/BioGRID) [PMID 30833792]; CDC42 (IntAct/BioGRID/HPRD) [PMID 8702968, 8756646, 31478661, 31871319, 31980649, 35271311].
IQGAP2 interacts with CFTR (IntAct) [PMID 36012204]; CHUK (HPRD) [PMID 14743216]; CLEC16A (BioGRID) [PMID 36538041]; CLUAP1 (BioGRID) [PMID 29615496]; CSAG2 (IntAct) [PMID 32761762]; CSAG3 (IntAct) [PMID 32761762]; CUL1 (BioGRID/HPRD) [PMID 14743216, 35831314]; CUL3 (BioGRID) [PMID 35563538]; DTNBP1 (BioGRID) [PMID 26186194, 33961781]; EFCAB2 (BioGRID) [PMID 33961781]; FBXW11 (BioGRID/HPRD) [PMID 14743216, 35831314]; FOXB1 (IntAct/BioGRID) [PMID 25609649]; GNAI2 (BioGRID) [PMID 26186194, 33961781]; GOLM1 (IntAct) [PMID 27569582]; GRWD1 (BioGRID) [PMID 29991511]; GUSBP5 (BioGRID) [PMID 33961781]; H1-5 (IntAct/BioGRID) [PMID 30021884]; HAX1 (BIND) [PMID 11554782]; HNRNPCL2 (BioGRID) [PMID 33961781]; HSPB8 (IntAct/BioGRID) [PMID 32707033]; IKBKB (BioGRID/HPRD) [PMID 14743216, 35831314]; IKBKG (HPRD) [PMID 14743216]; INS (BioGRID) [PMID 32457219]; IRAK1 (IntAct/BioGRID) [PMID 32707033]; KIF14 (BioGRID) [PMID 31586073].
IQGAP2 interacts with KPNA2 (BioGRID/HPRD) [PMID 14743216, 35831314]; KRAS (BioGRID) [PMID 30639242, 34079125]; LAMTOR1 (BioGRID) [PMID 34079125]; LATS2 (IntAct/BioGRID) [PMID 32707033]; LPAR6 (HPRD) [PMID 14743216]; LRPPRC (BioGRID/HPRD) [PMID 14743216, 35831314]; LYN (BioGRID) [PMID 34079125]; MAGEA1 (IntAct/BioGRID) [PMID 26186194, 28514442, 33961781]; MAGEA9 (BioGRID) [PMID 33961781]; MAGEA9B (BioGRID) [PMID 33961781]; MAP1LC3A (IntAct) [PMID 20562859]; MAP2K2 (IntAct/BioGRID) [PMID 32707033]; MAP3K14 (IntAct/BioGRID) [PMID 30833792]; MAP3K3 (IntAct) [PMID 14743216]; MAP4K1 (IntAct/BioGRID) [PMID 32707033]; MCC (HPRD) [PMID 14743216]; MIER2 (BioGRID) [PMID 33961781]; MTIF2 (BioGRID/HPRD) [PMID 14743216, 35831314]; MYC (IntAct/BioGRID) [PMID 17314511, 17353931]; MYL12B (BioGRID) [PMID 33961781]; MYL6 (BioGRID) [PMID 33961781]; NFKB1 (BioGRID/HPRD) [PMID 14743216, 35831314]; NFKB2 (BioGRID/HPRD) [PMID 14743216, 35831314]; NFKBIB (IntAct/DIP/BioGRID/HPRD) [PMID 14743216, 35831314]; NPRL2 (HPRD) [PMID 14743216].
IQGAP2 interacts with OCLN (BioGRID) [PMID 34079125]; PARP1 (BioGRID) [PMID 35013556]; PDCD2 (HPRD) [PMID 14743216]; PEX14 (IntAct/BioGRID) [PMID 21525035]; PLEKHA4 (BioGRID) [PMID 31091453]; POLR1A (BioGRID) [PMID 35831314]; POLR1B (HPRD) [PMID 14743216]; POLR1D (HPRD) [PMID 14743216]; POLR1E (BioGRID/HPRD) [PMID 14743216, 35831314]; POLR1G (BioGRID/HPRD) [PMID 14743216, 35831314]; POLR2H (BioGRID/HPRD) [PMID 14743216, 35831314]; POLR2L (HPRD) [PMID 14743216]; PPP2R1A (BioGRID) [PMID 33961781]; RAB35 (BioGRID) [PMID 34079125]; RABIF (BioGRID) [PMID 33961781]; RAC1 (IntAct/BioGRID/HPRD) [PMID 8702968, 8756646, 19961560, 27173435, 31871319, 35271311]; RAC3 (BioGRID) [PMID 31871319, 35271311]; RAF1 (BioGRID) [PMID 36244648]; RASAL2 (HPRD) [PMID 14743216]; REL (BioGRID/HPRD) [PMID 14743216, 35831314]; RELA (IntAct/DIP/BioGRID/HPRD) [PMID 14743216, 35831314]; RHOB (BioGRID) [PMID 34079125]; RHOG (BioGRID/HPRD) [PMID 12376551, 31871319]; RHOJ (BioGRID) [PMID 31871319]; RHOQ (BioGRID) [PMID 31871319].
IQGAP2 interacts with S100B (BioGRID) [PMID 33961781]; SDF4 (IntAct/BioGRID) [PMID 26186194, 28514442, 33961781]; SKP1 (BioGRID/HPRD) [PMID 14743216, 35831314]; SLC15A3 (IntAct/BioGRID) [PMID 30833792]; SNCA (BioGRID) [PMID 36634849]; SQSTM1 (BioGRID) [PMID 34079125]; STK4 (IntAct) [PMID 23386615]; SUCLA2 (IntAct/BioGRID) [PMID 28514442, 33961781]; TIPARP (BioGRID) [PMID 35439318]; TNIP2 (HPRD) [PMID 14743216]; TRIM28 (BioGRID) [PMID 29955894]; TRIM52 (BioGRID) [PMID 33961781]; TRIM67 (BioGRID) [PMID 36215168]; TSHR (BioGRID) [PMID 26186194]; TXNDC12 (BioGRID) [PMID 26344197]; UBAC1 (IntAct/BioGRID) [PMID 17353931]; UBQLN1 (BioGRID) [PMID 33277362]; UNC93B1 (IntAct/BioGRID) [PMID 30833792]; UVRAG (IntAct) [PMID 20562859]; VCP (BioGRID) [PMID 28970065]; VIRMA (BioGRID) [PMID 29507755]; WWOX (BioGRID) [PMID 30619736]; ZC3H18 (BioGRID) [PMID 29298432]; ZNG1A (BioGRID) [PMID 33961781]; ZNG1B (BioGRID) [PMID 33961781].
IQGAP2 interacts with ZRANB1 (BioGRID) [PMID 35944360]; ZYX (BioGRID) [PMID 34079125].
IQGAP2 is in a complex with AKAP8L (CORUM) [PMID 14743216]; CHUK (CORUM) [PMID 14743216]; CUL1 (CORUM) [PMID 14743216]; FBXW11 (CORUM) [PMID 14743216]; IKBKB (CORUM) [PMID 14743216]; IKBKG (CORUM) [PMID 14743216]; KPNA2 (CORUM) [PMID 14743216]; LRPPRC (CORUM) [PMID 14743216]; MCC (CORUM) [PMID 14743216]; MTIF2 (CORUM) [PMID 14743216]; NFKB1 (CORUM) [PMID 14743216]; NFKB2 (CORUM) [PMID 14743216]; NFKBIB (CORUM) [PMID 14743216]; PDCD2 (CORUM) [PMID 14743216]; POLR1A (CORUM) [PMID 14743216]; POLR1B (CORUM) [PMID 14743216]; POLR1D (CORUM) [PMID 14743216]; POLR1E (CORUM) [PMID 14743216]; POLR1G (CORUM) [PMID 14743216]; POLR2H (CORUM) [PMID 14743216]; POLR2L (CORUM) [PMID 14743216]; RASAL2 (CORUM) [PMID 14743216]; REL (CORUM) [PMID 14743216]; RELA (CORUM) [PMID 14743216]; SKP1 (CORUM) [PMID 14743216].
IQGAP2 is in a complex with TNIP2 (CORUM) [PMID 14743216].